# CLK4 (CDC like kinase 4)

Organism: Homo sapiens
Source: KEA3, The Kinase Library library
Content: substrates predicted from peptide-array kinase motifs

Predicted substrates (724):
ABLIM3, ACIN1, ACSS2, ADGRG7, AEBP2, AFF4, AKAP12, AKAP17A, ALPK3, ANK1, ANKRD17, ANKRD33B, ANKRD34A, ANKRD6, ANO6, AQP2, AQP5, ARGLU1, ARHGAP11A, ARHGAP21, ARHGAP45, ARHGEF26, ARHGEF37, ARHGEF5, ARID1A,
ARID4A, ARID4B, ARX, ASAP1, ASAP3, ASH1L, ATF1, ATF7, ATF7-NPFF, ATN1, ATOSB, ATP1A1, ATP2B1, ATR, ATXN1, ATXN7, ATXN7L2, AUTS2, BAG3, BAG6, BAHCC1, BAHD1, BAIAP2L2, BAZ1A, BCL3,
BCL7C, BCLAF1, BCLAF3, BDP1, BEGAIN, BET1L, BICDL2, BICRA, BOD1L1, BOP1, BRPF3, BSN, BTBD7, BTK, CAAP1, CACNB3, CAMK2B, CAMSAP1, CAMSAP2, CAMSAP3, CARD11, CARHSP1, CASS4, CAVIN1, CBX4,
CCAR2, CCDC120, CCDC14, CCDC167, CCDC6, CCDC61, CCDC85A, CCNO, CDC23, CDC25A, CDC25B, CDC42BPG, CDCA2, CDCA3, CDCA5, CDK11A, CDK11B, CDK12, CDK13, CDK17, CDK5RAP2, CDKL5, CDKN1B, CDR2, CDR2L,
CENPA, CENPI, CEP128, CEP135, CEP164, CEP170, CEP170B, CEP350, CEP41, CETN2, CFTR, CGAS, CHAF1B, CHD2, CHERP, CHKB, CHN2, CIRSR, CIT, CLASP1, CLASP2, CLASRP, CLEC16A, CLIC6, CLINT1,
CLK3, CNOT12, COBLL1, COIL, COL17A1, CPAP, CREB1, CREBZF, CROCC, CRTC1, CRYBG1, CRYBG3, CT83, CTDSPL2, CTNND1, CTR9, CUL9, CWC22, CXCL16, CYS1, CYTH2, DAB2IP, DCLK1, DCLK2, DCLRE1C,
DCP1B, DCUN1D5, DEF6, DENND4A, DEPDC5, DESI1, DGAT1, DGKZ, DIDO1, DISP2, DLG4, DLG5, DMD, DMTN, DMXL1, DMXL2, DNM3, DNTTIP1, DOCK1, DOCK6, DROSHA, DSN1, DSP, DTNA, DUOX1,
DUSP9, EFNB2, EHBP1L1, EI24, EIF2S1, EIF4EBP2, EIF4ENIF1, ELAC1, EMD, EMSY, ENOX2, EOMES, EPB41L4B, ERMP1, ESR1, ESR2, ETV6, EXO1, EXPH5, EYA1, EZHIP, FAF1, FAM117A, FANCE, FASN,
FAT4, FBXO41, FHOD3, FIP1L1, FLCN, FLNA, FNDC3B, FOXK1, FOXK2, FRMD4B, FXYD1, GABRB1, GABRB3, GANAB, GAS2L1, GAS7, GATA3, GATAD1, GFPT1, GFPT2, GLCCI1, GLI2, GON4L, GPR15, GPR161,
GPR174, GPRIN1, GRAMD1B, GRIN1, GRK2, GRK3, GRK7, GRWD1, GSE1, GTF2I, H1-3, H1-4, HDAC4, HDAC5, HDAC9, HELZ, HERC1, HERC2, HEXD, HEXIM1, HIC1, HIVEP2, HIVEP3, HMGN3, HNRNPLL,
HNRNPU, HNRNPUL1, HNRNPUL2, HOXD9, HPS3, HR, HSD17B11, HUWE1, ICE1, IER2, IFNAR2, IFRD1, IKZF2, IL1A, INAVA, INCENP, INO80E, IQCC, IRAG1, IRF2BP1, IRF2BP2, IRF2BPL, IRS1, IRS2, ITPKB,
JCAD, KANK3, KATNA1, KCNK2, KCNK3, KCNK9, KCNN2, KCTD15, KDF1, KDM1A, KDM3B, KIAA1671, KIF13B, KIF1B, KIF1C, KIF20A, KIF23, KIF2C, KIF3A, KIF7, KIFC2, KLF3, KMT2A, KMT2B, KMT2C,
KMT2E, KNL1, KNOP1, KPNA1, KRI1, KSR2, LATS1, LBR, LEMD2, LEMD3, LHX2, LILRB3, LIMCH1, LIMK2, LLGL2, LRRC1, LRRFIP1, LTF, LUZP1, LYAR, MACF1, MACROH2A1, MADD, MAFA, MAGI1,
MAGI3, MAGIX, MAP1A, MAP2, MAP3K1, MAP3K11, MAP3K2, MAP4, MAP7, MAP7D1, MARCHF7, MAST1, MAST4, MATR3, MED14, MEF2D, METTL14, MEX3C, MIA2, MICAL1, MICAL3, MIDEAS, MIER1, MINDY4, MISP3,
MKI67, MLLT6, MLPH, MLXIPL, MMP14, MNX1, MORC3, MPRIP, MSL1, MSX1, MTCL1, MTCL2, MTMR14, MTMR3, MTX1, MVD, MYBL2, MYBPC2, MYLK2, MYO1E, MYO1F, MYO9B, MYPN, NAIP, NAPRT,
NBEA, NCAPH, NCBP3, NCF1, NCKAP5L, NCOA1, NCOA5, NCOR1, NCOR2, NDUFA7, NEFM, NELFA, NFATC2, NFATC4, NFRKB, NGEF, NHS, NKD1, NKD2, NKX2-5, NLGN2, NOL6, NOLC1, NOP56, NOXA1,
NUP93, OBSCN, OCIAD1, OIP5, OPHN1, ORAI1, OSBPL3, OSBPL5, OTUD5, P2RY2, P3H3, PAK4, PAK6, PALLD, PAN3, PAPOLA, PBRM1, PCDH17, PCF11, PCM1, PCNX3, PCYT1A, PDE3A, PDE3B, PDS5B,
PDZD2, PELI1, PFKFB3, PGR, PHACTR2, PHACTR4, PHETA1, PHF3, PHF6, PHF8, PHLDB1, PHLPP1, PHLPP2, PHRF1, PIANP, PIK3AP1, PIMREG, PIP5K1C, PITPNM2, PJA1, PKD1, PKD2, PKN3, PLCL1, PLCL2,
PLEKHA4, PLEKHA5, PLEKHA6, PLEKHG2, PLEKHG3, PLEKHH2, PLEKHN1, PLIN5, PLXDC2, PLXNB1, PML, POLQ, POLR1E, POLR3C, PPIG, PPIP5K2, PPME1, PPP1R10, PPP1R11, PPP1R12A, PPP1R13L, PPP1R18, PPP1R1A, PPP1R1B, PPP1R1C,
PPP2R5C, PPP2R5D, PRDM1, PRDM2, PREX1, PRICKLE3, PRKAR2A, PRKAR2B, PRKCA, PRKD1, PRKD2, PROB1, PRP4K, PRPF38B, PRR36, PRRT3, PSMA2, PTOV1, PTPN12, PTPN5, PTPRF, PYGB, PYGO2, RALA, RALY,
RARA, RARG, RASAL2, RASAL3, RASD2, RASGRP2, RASGRP3, RASIP1, RBBP6, RBM10, RBM12B, RBM14, RBM15, RBM15B, RBM23, RBM39, RBM4, RBM8A, RCC1, REM2, REXO1, RFC1, RGS14, RGS18, RHBDF2,
RILPL2, RIMBP2, RIN2, RIPK1, RIPOR1, RLIM, RNF10, RNF168, RNF217, RNPS1, ROBO3, RPAP1, RPGR, RPS6, RPS6KA4, RRAD, RSBN1, RUNX1, RUNX2, RUNX3, S1PR1, SACK1E, SACK1G, SACK1H, SALL3,
SAP130, SARAF, SASH1, SBSPON, SCAF1, SCAF11, SCARF2, SCRIB, SCX, SECISBP2L, SELENON, SET, SETD1A, SETD2, SGIP1, SH2B2, SHANK1, SHANK2, SHANK3, SHKBP1, SIPA1L1, SIPA1L3, SIRT6, SLA2, SLAIN2,
SLBP, SLC14A2, SLC38A12, SLC43A2, SLC4A4, SLC6A15, SLCO4A1, SLX9, SMARCC1, SMARCC2, SNIP1, SNPH, SNX11, SOBP, SON, SORBS2, SOWAHB, SOX9, SPECC1, SPEG, SPEN, SPIRE1, SPN, SPTBN1, SRC,
SRMS, SRRM1, SRRM2, SRRT, SRSF1, SRSF10, SRSF11, SRSF2, SRSF3, SRSF6, SSB, SSTR5, STAR, STK11, SUGP1, SUN2, SYDE1, SYNE4, SYNJ1, SYNM, SYNPO, SYNPO2, SYNPO2L, TACSTD2, TAGAP,
TAL1, TASOR, TBC1D1, TBC1D2B, TBC1D30, TBC1D9, TBKBP1, TBX18, TBX2, TBX21, TCF20, TENM4, TERF2IP, TFAP2A, TFAP2B, TFAP2C, TFAP2E, TGIF1, TGM2, THOC5, THOC6, THRAP3, TJP1, TJP2, TMEM163,
TMEM201, TNFRSF1A, TNNI3, TNRC18, TNRC6A, TNS1, TOP3B, TOR4A, TP63, TPR, TRA2A, TRA2B, TRIM2, TRIM3, TRIOBP, TRPC6, TRPS1, TTC7A, TTN, TWIST1, TXNRD3, UBA6, UBAC1, UBE2J1, UBE2O,
UBR4, UBR5, UBXN7, UHRF1, UNKL, USB1, USP30, USP34, USP36, USP6NL, UTP20, VCPIP1, VILL, VPS35, WDR4, WDR81, WEE1, WIPF1, WNK1, XIAP, YTHDC1, ZBTB46, ZC3H12A, ZC3H13, ZC3H14,
ZC3H18, ZC3H4, ZC3HAV1, ZDHHC5, ZDHHC8, ZFP36, ZFP36L1, ZFP91, ZMYM3, ZNF106, ZNF212, ZNF318, ZNF331, ZNF337, ZNF354A, ZNF408, ZNF521, ZNF532, ZNF574, ZNF638, ZNF687, ZNF711, ZSCAN29, ZZZ3
